# glur1

Organism: Homo sapiens
Source: Harmonizome dataset Phosphosite Textmining Biological Term Annotations
Set type: biological term
Association: protein-biological term associations by occurrence of biological term in abstracts of publications describing phosphosite on protein
Measurement: association by text-mining

Genes (23):
- MAPK1 (mitogen-activated protein kinase 1)
- MAPK3 (mitogen-activated protein kinase 3)
- CAMK2A (calcium/calmodulin dependent protein kinase II alpha)
- CREB1 (cAMP responsive element binding protein 1)
- GRIN2B (glutamate ionotropic receptor NMDA type subunit 2B)
- PRKACA (protein kinase cAMP-activated catalytic subunit alpha)
- GRIA1 (glutamate ionotropic receptor AMPA type subunit 1)
- NTRK2 (neurotrophic receptor tyrosine kinase 2)
- CAMK2B (calcium/calmodulin dependent protein kinase II beta)
- KLC2 (kinesin light chain 2)
- MARCKS (myristoylated alanine rich protein kinase C substrate)
- GRIA3 (glutamate ionotropic receptor AMPA type subunit 3)
- DLG1 (discs large MAGUK scaffold protein 1)
- PPP1R1B (protein phosphatase 1 regulatory inhibitor subunit 1B)
- GRIN1 (glutamate ionotropic receptor NMDA type subunit 1)
- GSK3B (glycogen synthase kinase 3 beta)
- TH (tyrosine hydroxylase)
- PRKCA (protein kinase C alpha)
- MAPK8 (mitogen-activated protein kinase 8)
- GRIA2 (glutamate ionotropic receptor AMPA type subunit 2)
- GRIA4 (glutamate ionotropic receptor AMPA type subunit 4)
- HES1 (hes family bHLH transcription factor 1)
- SYN1 (synapsin I)
